# PMC7884719-41598 2021 83348 MOESM3 ESM.xlsx-combined portrait-EGR1 EGR1

Organism: Homo sapiens
Source: Enrichr library Rummagene transcription factors
Set type: gene sets mined from supplementary tables of open-access papers
Resource: https://rummagene.com/

Genes (1004):
LONRF1, FSTL1, MON1A, MAPK11, HPD, XBP1, INPP5A, SRRT, DUSP2, RIPOR1, FSTL4, WAS, SPEN, CCNT1, MAS1, FAT1, WDR1, BRAF, GPATCH4, ATP1B3, GAD2, RELN, TIMM17A, TMEM151B, CELF2,
CDC14C, TENT5C, IGHMBP2, GBF1, AXL, GADD45A, MAP1LC3A, NCDN, KYAT3, LRRC37A3, RAPGEF2, CNTNAP2, DNAJC27, KCNMB4, NR4A1, HNRNPA2B1, SESN3, TRMT9B, GSTM1, PPP1R10, TMEM38A, AGO3, NLRP7, SETD5, CDH10,
RAB22A, HIVEP2, STON2, NR3C1, CMAS, ARL5B, NCAN, SLC7A6, NIPAL2, UROS, PANK2, ZNF841, B3GNT2, IGF1, H4C15, MREG, GPR3, MRAP2, TSTD1, LGI1, HLA-DRB5, OCA2, FBXO9, PDZD2, KBTBD2,
GADD45B, ENSA, IFT22, SLAMF7, AMPH, PFKFB3, FKBP11, GRAMD1B, CES2, CACNB2, EFNB2, SPRED1, HLA-DRB4, LRRN3, BRD4, MOB3A, HPRT1, BEND5, CLEC4A, AOPEP, SERP1, TCERG1L, TPD52, PTGFRN, IER3,
KCNJ8, UBASH3B, RAB3C, SPRY2, PSMB6, PFKP, SOSTDC1, ADAMTS3, LRP8, SCYL1, TMEM178B, CFAP91, RAB3GAP2, PCDHB4, GOLGB1, CYRIA, AJAP1, SLC36A1, ARPC3, MARK2, ELAVL2, NHS, RING1, ONECUT2, PPP1R3C,
COL5A3, BAG3, CC2D1A, NPAS4, POLDIP2, SLC33A1, MAF, NAB2, EGR4, HSPA5, MRPS30, RFX3, STAC2, SYNGAP1, PVR, MT1X, PLA2G5, TMOD3, USP9X, AP2B1, TFEC, CCNYL3, INHBA, TMED2, RGS4,
PRELID3A, YEATS4, CAMK1G, SDS, UBXN7, WDR7, ZXDC, KPNA2, FRMD6, VEGFA, ITSN1, ERCC6L2, FEZF2, FYRD1, EFHD2, ALDH1A2, MAPKAPK5, PHLDB2, NDFIP2, ZFAT, H4C3, NUP58, POLR3B, ARL4D, IRGQ,
TRIM61, HELQ, SEL1L3, GPR19, UBR4, PCBP1, ARG2, KCNB2, NEDD9, ASAP1, PDE10A, NOL6, OSBP, DIO2, KCNB1, PCSK1, MMP16, ENAH, BID, CD84, ZNF24, TNFRSF25, TNFRSF1B, CBARP, CFAP44,
DUSP5, SIRAL2, SCARA3, TMEM59L, LNPEP, AAK1, TNS3, BCAP29, NLGN3, MANF, MYO19, KCNIP3, RND3, KCNMB3, MAPK4, ENO1, TRIB2, SYNCRIP, PPP2R5E, ZFAND2A, MIDN, H4C1, GNG4, ATF5, RBM22,
CDC14B, CARHSP1, ADD2, LRRC37A, CSDC2, PTPN2, AKIRIN2, ANKHD1-EIF4EBP3, FGFR1OP2, TM2D3, MMD2, MRO, PTGS2, SIPA1L3, ZBTB21, YTHDC2, SERPINF1, STX16, CCDC184, TRA2B, UPF3A, MTHFR, CAMK1D, NFIL3, SRSF3,
PTPN1, KAZN, SMG7, OLFM3, KCNIP2, FAM219B, NR4A3, CYP3A5, CMYA5, RNF150, PAK6, TMEM79, SULF1, BCL11A, TPP1, KIF5A, FAABTP, CRH, FBXO33, KCNQ3, MTMR3, KMO, RBBP7, AHI1, ENHO,
TEX26, AFF2, CPD, POFUT2, NME7, UNC80, ANK1, KLK7, CDK13, GEM, DSCAM, P2RX2, JUNB, ZNF518B, TRA2A, TAGAP, TOGARAM2, SLC2A14, TTYH3, EPS15L1, FBXW7, SPRING1, HNRNPD, SYN1, MBOAT7,
HLA-DRB3, MAP3K12, LPCAT4, OSBPL3, SOX5, BCL11B, FAM131A, PNRC1, MFAP3, MYRFL, ABHD2, CACNB1, TMEM145, BUB1B-PAK6, TUG1, ARF4, NDC1, COL12A1, SMIM29, CCNY, RANBP3, UBE2D3, SLC2A3, PTPRS, PRKCH,
SYT7, EGR2, H4C12, ZMYND8, CACNG5, ETV5, TMEM259, TNIK, ARL10, EMID1, NCALD, IGFBP3, CFAP410, NR4A2, MRPS6, STAT6, SHMT2, PHF8, SNAP25, MUL1, NPHP4, TRIM9, NPTXR, CSNK1G1, CD24,
NPTX2, RGS1, CCNYL2, AMOTL1, PDLIM2, ANGPT2, NAP1L3, SMN2, SPRY3, ADAM11, UBE2QL1, ZFYVE9, TAF1B, KLF9, PAMR1, CDC14A, ANKRD11, PCDH11X, DDX51, BCAS2, OGFR, BPNT2, ARHGAP36, DYNLL1, UAP1,
ITGA4, CD69, CCND2, XYLB, COMMD4, GTF2H2, EGR3, PLXNA1, APOC1, FNDC9, HMGCS1, NCBP1, TGFBI, TIMM23B, IDUA, SH3RF1, NPAS2, NRP1, CH25H, TOX4, SEZ6L, HMGCR, SQOR, SYNGR1, KNDC1,
AMER3, IL12RB2, ZMAT3, SYN2, ETV1, SNX13, OSBPL6, H4C2, ZNF804B, VARS1, ANKFY1, ENTPD1, CLDN1, LRATD1, COPA, SLC6A3, LDOC1, ZNF174, GFOD1, CELSR3, SETBP1, KIF21B, SCNN1A, TNFRSF12A, AK2,
IGSF21, NTPCR, HTR7, FOXRED2, LGALS8, ZFP36, MT2A, PANX1, NRXN3, TTC9B, OPCML, PXDN, PRKD2, PRKD1, SLC7A8, PPM1G, FAM135B, KIF5C, CD180, EXOC4, LRP12, KDM5A, SLC38A1, ADAMTSL2, PCSK2,
PTPRN, RBM3, ELAVL1, DDX18, LRRC37B, HSPB3, ADM, ZMIZ2, ACTB, MTMR9, HM13, SEC14L2, HTR2C, ZER1, MAD2L1BP, TIAM2, SLC5A3, EBP, DKK1, MRAS, OTUD1, FOSB, CXCL3, SBK1, ZNF277,
DHX8, ATP2B2, IGIP, SSTR2, PDE4A, GTF2H2C_2, ZMYND11, CXCL2, DCX, RXRG, DLGAP4, CERS6, ZFC3H1, ITPRIPL2, FOSL2, VDAC1, BCL2L13, DMXL2, PDE7B, CCDC93, DERL3, PLSCR1, CHKA, GRB10, CREBBP,
VTI1A, DCLK1, ADGRG6, CCK, ARC, CITED2, BMP2, SLC35F1, SRSF10, ZNF267, ANKRD37, COA6, MAFG, CDKN1A, FNDC4, FBXL14, VAMP4, EMC4, PRKCE, SEZ6, CTH, NRCAM, PRKAG2, SAT1, MSI2,
SLC25A16, SCG2, PRDM1, GABBR1, NDUFAF4, GPD2, PSEN2, H4C8, TEX30, KCNMA1, DUSP4, EMSY, STRIP2, SPEF2, KCNC2, ILDR2, SPRY4, RPF1, DNAJB6, DNAJA4, SMYD2, CD9, SMN1, CPNE6, ADCY9,
TAMALIN, TMEM11, GLS, FREM3, CLTRN, LMNA, ERG28, PARP8, STRBP, GABRG3, CRYGS, DDX52, CACNG4, APTX, DNAJB5, HOMER1, ANKHD1, AURKA, PIK3C3, TANK, PCDHB11, SERPINE1, PPP1R15A, TMEM120B, SYNPO2,
B3GNT5, ATP6V1C1, AKIRIN1, HLA-DRB1, TAPBP, FUS, GSK3B, CTSC, HSPA1B, SFPQ, SPTLC1, TNFAIP3, ASAH2, ARF1, ATP2C2, HECTD2, ATG7, PDLIM3, CDX2, C1QBP, ERP44, ELOVL6, AHCYL2, NF2, FNDC3A,
GATC, SERPINB9, CXCL14, ZNF831, CEMIP2, CDK8, PHF24, GGCX, AARS2, ZBTB20, TAL1, CLMP, KCNV1, XYLT1, CXCL1, MAPK1IP1L, PDP1, DIRAS2, HSPH1, JMJD1C, CABIN1, PSMA5, GFRA2, NUP98, ASRGL1,
GUF1, DNAJB1, YY1, DPY19L1, RAP1GAP2, ZFP36L1, CMIP, CCDC6, KBTBD11, KLF6, DNAJB4, CIAO1, RHBDD2, GIMAP1, SLC25A28, ZNF836, SYT4, CXCL12, ADAMTS1, DRD3, EMD, H4C11, EXOSC10, RUNX3, TUBB4B,
MAMLD1, RASD1, NELL2, ANKRD52, UTRN, DUSP1, BAG2, FGF12, FOS, CPNE5, SNTA1, SLC2A8, MEGF9, CDH11, GLYR1, ZDHHC5, CST5, R3HDM2, H4C16, ARRB1, LAMA4, STK40, HEATR4, ZFPM2, IQSEC3,
RBM14-RBM4, RARB, HEYL, PCDH11Y, TCIM, LYPLA1, PCDHB12, DUSP6, IFIT3, DIP2A, PTCH1, ELP5, PGAP1, STK26, MINK1, CHI3L1, CHGA, SH3GL2, PRPH2, PCBP2, CSRNP1, CLASP1, NCK2, CADPS, PDZRN4,
KCNA1, KLF4, RBMS1, KIAA1549L, DDX27, BEGAIN, RBM14, ARHGAP20, ERC1, SNTB2, H4C14, SPOCK2, IRF2BP2, SLC4A4, SPRED2, ATF3, RYBP, ATP2A2, CKS2, APC, NAT9, CTSB, H4C6, GPX3, PLPBP,
LAMC1, SMIM7, CEBPD, SLC22A8, FADS2, PGM2L1, RBFOX2, ACOT11, NUAK1, SGIP1, DDAH2, LARP4, XRN2, MAPK8, GAR1, BZW1, ING2, PTPRR, H4C9, PDE4D, EME2, FLRT1, JAK1, PRMT9, OLFM2,
VXN, APOLD1, NOL12, TLR1, DPH3P1, HSPB1, ETS2, GRK5, SKI, ATG2B, KHDC4, BTG2, VRK1, RGS16, KCTD5, SRSF7, NUDT3, NPTN, ATL1, H4C4, DNAL4, NETO1, CCN1, SPATA7, SCG3,
PLPPR5, OAS1, ACOT7, CSMD2, GALNT9, RHOJ, CD151, VPS16, SORBS1, PPP2R2C, CTNNAL1, CCNYL1, RLBP1, SLC37A4, AKAP11, SLC16A7, LZTS1, LONRF2, SMARCE1, KHDRBS3, GAL3ST4, LMO4, GALNT11, CD52, SPRY1,
ZC3HAV1, MOSPD1, STYX, WIPF3, BICDL1, ZDHHC23, JAG1, LPXN, DNM1, PDK3, GTF3C3, GET1, POGLUT1, FBXO28, EXOC6, TPP2, TRIB1, CSMD1, TDRKH, CD244, ZFTA, SIK1, TP53BP1, ST8SIA4, NCOA5,
CLVS2, KIF1B, TOB1, CABP7, QSER1, TFG, NEGR1, CACNA1D, BRS3, USP4, ETV3, NTMT1, ETS1, DPH3, GALNT2, KCNK1, LRCH1, CLSTN2, SELE, MCL1, BCL6B, OGN, GABRA1, OLR1, SGSM2,
RDH10, CNIH4, GRIK2, TOB2, STOML2, SH3RF2, EGFR, GNB5, ST7L, LAT2, H4C5, KCND3, IER2, DLGAP2, UBE2C, RXFP1, ST6GAL1, VGF, SRRM4, GSR, MAGEH1, QTRT2, ZNF880, PLCG2, NSDHL,
TMEM33, SYNJ1, CLTC, GABRA5, ANKRD55, DOCK4, MICAL2, ERRFI1, LRRC37A2, MLX, SV2B, CSN1S1, PRKCZ, GSTM5, BANP, VIT, GALNT10, PPFIA3, EMCN, MAP3K13, DALRD3, SERTAD4, ATP6V0D1, RIOK1, GTF2H2C,
MAN1A1, SIRPA, CPLX2, TRO, ACR, BRINP2, NECTIN1, CREM, GPR183, IFRD1, PRKCA, SIDT1, EMC1, SLC6A17, COPB1, SMAD3, MAPRE3, RGS2, INF2, PLD3, NCOA1, RAB15, PPARGC1B, COX18, NEUROD6,
KCNC3, PLXNA2, TIMM23, FLRT3, DDOST, RIMBP2, ADAM17, CHRNE, NRF1, GRINA, RPH3A, SLC5A5, TNFAIP1, SHC1, TMEM50B, ELAVL4, CCN2, SLC9A6, APEH, SRGN, AUNIP, CALR, PDS5B, PTPRE, OLFM1,
POLR1C, TMEM158, DGKZ, SERPIND1, PKIG, STXBP1, NLRP2, BDNF, CHML, MEDAG, SEMA5A, HS3ST4, GHSR, CNTNAP1, MIA3, CCNL1, AGFG1, POU2F2, CHORDC1, RBKS, PPM1D, SPCS3, MMADHC, LDHC, CBX5,
TLE4, CHGB, GFM1, ZFP36L2, UNC79, HR, TRAM1, H4C13, ISG20L2, BORCS6, CFAP20, ZNF184, SERPINH1, CADPS2, FILIP1L, ANKRD13D, AKAP13, BCL6, EMP1, SLC39A12, EPPK1, SST, MECOM, EIF4A3, ANKRD6,
ABLIM2, KLF12, NBEA, SLC1A1

Study: PMC7884719
